PD006515
Homo sapiens, Probes & Drugs

Targets (6):
- F2 (coagulation factor II, thrombin): biochemical pActivity 5.5
- NGFG: biochemical pActivity 6.0
- PLAT (plasminogen activator, tissue type): biochemical pActivity 4.62
- PLAU (plasminogen activator, urokinase): biochemical pActivity 7.5
- PLG (plasminogen): biochemical pActivity 5.42
- PRSS1 (serine protease 1): biochemical pActivity 5.77
